Organism: Homo sapiens
Source: DisGeNET, all sources
Class: Laboratory Procedure

Score 0.1 to 0.3 (486):
NAT2, ABCA1, ABCA4, ABO, ACADL, ACADS, ADCY5, ADH1B, ADH1C, ADRB3, ACAN, AGTR1, AMPD3, APOA1, APOB, APOC1, APOC3, APOC4, APOE, APOH, APP, ARCN1, ARNT, BMAL1, ARRB1,
ASGR1, ASGR2, ZFHX3, ATP1A2, ATP2B1, BCL3, BMPR2, BRCA2, C2, CAPN5, MYRF, TMEM258, CACNA1C, CAD, CAPZA1, CASP9, CD4, CD36, SCARB1, CD40, CD44, CDK6, CDKN1A, CDKN2A, CEBPB,
CETP, CHUK, CNTF, COL4A1, COL4A2, CPT1A, CPT2, CSK, CSNK1G3, NCAN, CYP1A1, CYP1A2, CYP2B6, CYP4B1, CYP7A1, CYP21A2, DHCR7, DHODH, DNASE1, DNM2, DNMT3B, E2F3, LPAR1, EDN2, EDN3,
PHC1, CELSR2, ELF1, ELN, ENDOG, DMTN, EPHB4, ESR1, ETV5, MECOM, EYA3, F5, F7, F10, F11, FCGR2A, FCGRT, FGB, FKBP1A, FN1, FRK, FUT2, FUT3, GAS6, NIPSNAP2,
GCKR, GLB1, GPX1, HFE, HLA-B, HLA-DQA1, HLA-DRA, HLX, HMGCR, HNF4A, HP, HPR, HTR2A, ICAM1, IFNAR1, IGF2R, IL1R1, IL1RN, IL6, CXCL8, ILF3, IRF3, IRS1, ITGA1, ITPK1,
JAK2, KCNE1, KDR, KIF11, KPNB1, KPNA4, LAIR1, LCAT, LDLR, LIMS1, LIPC, FADS1, LPA, LPL, LRP1, LRP2, M6PR, MATN2, BORCS8-MEF2B, MAP3K5, MMP10, MMP14, ABCC1, MYH3, NF1,
NOS2, OMP, PCSK6, PCSK5, PDE4B, PEX14, PGR, ABCB4, SERPINA1, PLA2G4A, PLA2G5, PLCG1, PLEC, PLEK, PON1, PPARA, PPARG, PPP1R3A, PRKCB, PRKCE, PRKCH, PRKCQ, MAPK7, PTEN, PTGS1,
NECTIN2, ABCD3, RAF1, RDX, REN, RFC3, RGS12, RHCE, RORA, RP1, RPL23A, RPL31, RPS6, RXRA, RYR2, SORT1, ATXN2, SELP, SGCD, ST3GAL4, SLC1A7, SLC19A1, SLC22A1, SMARCA4, SP4,
STAT6, ABCC8, TAGLN, TCEA3, ELOC, HNF1A, TCF7L2, TCF12, TFPI, TGFB3, TGFBR1, THOP1, TIA1, TOP1, TPM1, TRAF2, TRH, TRPS1, TUB, TTR, TYMS, UBE2L3, USP1, USH2A, VCL,
VLDLR, WFS1, ZNF19, SLC30A3, LRP8, EVI5, ALMS1, IL1R2, CUBN, ADAM12, THOC5, SKAP1, ABCB11, DNAH11, ABCC3, RIPK1, ALDH1A2, NR1I2, ZPR1, BAZ1B, PCSK7, SOCS6, KL, LIPG, FADS2,
PGS1, ADAMTS3, NPEPPS, BAG4, BCAR1, ABCG1, TRAM2, NOS1AP, SNX17, GAB2, AKT3, KCNE3, SH2B3, TOM1, CERT1, TRAP1, NOD1, TOMM40, CARM1, NPC2, CELF1, NRG3, MASP2, HBS1L, SDCCAG8,
EHMT2, RALBP1, RPP14, TBC1D8, MGLL, ZNF652, ZNF507, NLRP1, RPH3A, ARHGEF15, RAB3GAP1, ZHX3, SETD1B, CEP68, PHLDB1, UBXN4, ZC3H4, SYNE2, EHBP1, DNAJC13, USP24, MAU2, SIK3, MLYCD, ABCA6,
CBLC, FLRT1, SAMM50, WHRN, KANK2, RPAP1, UBXN7, ANKRD17, IFT172, PHGDH, HAVCR1, CPAMD8, LSM1, TMPRSS11E, MACROD1, NPC1L1, OSGIN1, A1CF, SPOCK3, MLXIPL, INSIG2, SERPINA10, COX16, GMIP, MRPS17,
PRKAG2, POLK, SPOUT1, ERGIC3, TM6SF2, BRWD1, SEMA5B, RIN2, RBM47, UGT1A10, UGT1A8, UGT1A7, UGT1A6, UGT1A5, UGT1A9, UGT1A4, UGT1A1, UGT1A3, GATAD2A, PXK, CDKAL1, CMTM6, TXNL4B, C2orf42, BANK1,
HEATR1, SBNO1, MACO1, CWF19L1, ACOXL, AGPAT5, MAML3, ZCCHC8, ASAP3, FOXJ2, ANGPTL8, YLPM1, PDXP, SCAF4, STARD9, NYNRIN, KLHL8, DOCK6, DIP2B, FBRSL1, GPAM, MARK4, SUGP1, PCTP, LDAH,
PROK2, SLC39A8, ABCG5, ABCG8, HS1BP3, NUCKS1, MTARC1, CREB3L2, C12orf43, KRI1, FTO, TRAPPC6A, ZNF329, SMC6, NAA25, CCDC170, FER1L4, PNPLA3, AKNA, PBX4, SLC44A4, COL18A1, TLR10, PARP9, CHD6,
CHLSN, DGAT2, PIGO, MPV17L2, BUD13, TIMCC, UBASH3B, DOCK7, UNK, ZC3H12C, UBE3B, STARD13, N4BP2L1, ZNF101, IFT43, SORCS1, APOA5, LRRK2, TPH2, EFCAB13, CPT1C, PIGU, ICA1L, ACVR1C, POC5,
UBXN2B, SPTY2D1, SPC24, IL23R, FAM117B, TTC39B, OIT3, SPRED2, MARCHF8, ATP6V0D2, PCSK9, SCML4, HNF1A-AS1, PROX2, DOK7, TRIM59, MMAB, PKD1L3, MYBPHL, ZNF713, ZNF568, ZFP91-CNTF, NPSR1, C1orf141, TRAM2-AS1,
VLDLR-AS1, B3GAT3P1, HAPLN4, NPSR1-AS1, MTHFD2L, CARINH, BDNF-AS, MIR31HG, GAS6-AS1, ASAH2B, LINC02499, ANKDD1B, BORCS8, CDKN2B-AS1, RPL39P31, MEF2B, WTAPP1, ADAMTS9-AS2, VIM-AS1, MICA, SYNJ2BP-COX16, APOC4-APOC2, GDNF-AS1, STARD13-AS, SPRY4-AS1,
LINC02444, IL12A-AS1, LIPC-AS1, RORA-AS1, LINC02702, APOA1-AS, LINC02117, LINC02571, LINC01755, LRRK2-DT, HTD2

Disease: Serum total cholesterol measurement
UMLS: C1445957
